Organism: Homo sapiens
Source: Harmonizome dataset COMPARTMENTS Curated Protein Localization Evidence Scores
Set type: cellular component
Association: protein-cellular component associations by integrating evidence from manual literature curation
Measurement: association by literature curation

Genes (1643):
ITGA4, ITGAV, ITGAM, IGF2R, ART3, UPK2, CFH, CFI, CFD, CFB, PRKAR2A, PRKAR2B, ITGA2B, CHMP5, ALPL, VMO1, NPC2, DAG1, PSMB2, MB, ITCH, CHMP4B, SYT7, IGKV1-17, SMPD1,
ENO1, ENO3, LRRN4, DNPH1, PPT1, ADAM15, FAM151A, PGLS, VPS28, TMC5, LAMB1, LAMB2, ADSS2, CPN2, KRT31, KRT32, KRT35, KRT37, KRT36, TIMP1, C4B, AHRR, MACROH2A2, BHMT, FTL,
PLA2G2A, CYFIP1, CYFIP2, REG1A, REG1B, IGKV2-30, SERPINB9, SERPINB8, SERPINB1, SERPINB6, GLIPR2, ACTN2, ACTN1, ACTN4, EZR, GDI2, QPCT, LGMN, ACTR3B, KRT33B, APEH, STOM, PBLD, ORM1, ORM2,
RAB27A, RAB27B, DCXR, PAM, FLRT2, AKR7A2, AKR7A3, CAB39, DEFA1B, YBX1, UBA52, NID2, NID1, IGLL5, HSPD1, WWP2, WWP1, TPI1, PRTN3, CTSH, CTSL, CTSA, CTSB, CTSC, CTSD,
CTSG, CTSZ, UBA1, GNS, LYZ, LYN, USP14, RETN, SI, DEFA3, DEFA1, GSTA5, GSTA1, GSTA2, GSTA3, PROS1, GDPD3, BASP1, YWHAQ, YWHAH, YWHAB, YWHAG, YWHAE, PLD3, PPIC,
PPIB, PPIA, PIP, TF, IGKV3-11, BROX, MXRA8, ITGB1, ITGB5, FGG, FGA, FGB, CEL, ABCB1, ABCB4, LRP2, C8A, C8B, C8G, SERPINI1, SERPINI2, TOM1L2, LRRC15, PEF1, PRPH,
MUC4, CRISPLD2, CRISPLD1, KLK2, KLK3, FAM168B, UGDH, GALNS, ENO2, GLO1, COL1A2, COL6A1, KLK11, EMILIN1, P2RX4, CAPZA2, CAPZA1, CPVL, PCDH12, CHI3L1, SEC14L3, SEC14L2, KRT6C, KRT6A, COMP,
COMT, LTA4H, AKR1B1, DSC2, DSC1, SOD2, SOD3, SOD1, VWA1, ISLR, SERPINA3, SERPINA4, SERPINA5, SERPINA6, PPIAL4A, RAB5C, RAB5B, OSCAR, TMBIM1, GLG1, ENTPD2, PROCR, STAMBP, SMR3B, RNASET2,
PEBP1, PEBP4, CD248, APOC3, PGK2, PGK1, CDH11, CDH13, CDH15, CREG1, CDH16, PCMT1, NPHS2, BAIAP2L1, HNRNPK, FASN, HNRNPM, CD55, CD59, H4C3, H4C2, H4C1, H4C6, H4C5, H4C4,
H4C12, H4C11, H4C9, H4C8, H4C13, OTUB1, HSPG2, HPX, HPN, FBP1, EEF1G, ADAM9, IGFALS, SEBOX, TBC1D10A, IGHG4, IGHG1, IGHG2, IGHG3, BPIFB2, ACO1, WFDC2, ITM2B, VPS25, PHGDH,
F12, LCN2, CDHR2, CDHR5, GLOD4, QDPR, HSPA1B, HSPA1A, CLTCL1, CRTAC1, PRSS8, MAT2B, AQP2, ACTC1, FTH1, S100A11, CACNA2D1, TNXB, GSTT2B, KRT38, FLNA, PLBD2, TUBB, CST6, GP5,
GP6, GP2, MAN1A1, ATIC, MAN2A1, SLURP1, COL18A1, PTTG1IP, PLAU, PLAA, B2M, PSAP, RBMXL1, PNP, IGFBP2, IGFBP7, CLIC1, PPIAL4C, IGLV1-51, PLSCR1, PRKACA, PRKACB, GNA14, GNA13, GNA11,
MFGE8, SEMG1, SEMG2, TMEM132A, ATP6V0A1, ATP5F1A, NANS, BDH2, KRT3, KRT2, KRT1, KRT7, KRT9, KRT8, SPTBN4, CHMP2B, CHMP2A, H2AZ2, H2AX, MACROH2A1, H2AZ1, PEDS1-UBE2V1, H2AJ, BAIAP2, GP1BA,
GLB1, EDIL3, UBE2D2, UBE2D3, APOD, APOE, APOB, APOH, LGALS3BP, HP, AXL, PMP2, TTYH3, DES, ACE, ATP5F1B, NHERF2, NHERF1, CPM, CPE, CPQ, KRT13, KRT10, ALDH1L2, ALDH1L1,
GNG7, GNG4, SERPIND1, OMD, B4GALT1, SULT2B1, PPP2R1B, HSPB1, CSPG4, PEDS1, SCGB1A1, ALAD, ELANE, PDCD10, IGKC, ACLY, ARL15, ACTR1B, ACTR1A, CD177, QSOX1, AGRN, CANX, PTPA, PTGDS,
C1RL, MME, ALOX15B, ENDOD1, ADIRF, AHCY, EPX, SCPEP1, NME2P1, CMPK1, ACTR3C, POTEJ, POTEI, POTEF, SFN, ACTB, MGAT1, MGAT5, MMP9, MMP7, SHMT1, WARS1, MAN2B2, MAN2B1, FSTL1,
UBB, UBC, AKR1A1, H2AC25, HSP90AB2P, VCAM1, APRT, AQP1, LCP1, PKM, NAPRT, LAMP2, LAMP1, ASAH1, CETP, BCAS1, PABPC1L, CD81, CD86, RTN4RL1, RTN4RL2, SYTL1, TKT, CIB1, ATP6V0D1,
PSMA2, PSMA1, PSMA7, PSMA8, MEGF8, GSTP1, CAPZB, GSTO1, TTC38, TGM2, TGM4, RALB, RALA, SGSH, VPS37D, VPS37C, VPS37B, GUCA2B, COL12A1, CBR1, ANXA1, ANXA3, ANXA2, ANXA5, ANXA4,
ANXA7, ANXA6, PYGB, PYGL, PYGM, PGM1, PGM2, SHBG, VPS36, NEDD4L, THY1, ANGPTL6, ANGPTL2, GPRC5A, GPRC5C, AHSG, PFN1, AZU1, GATM, GNB4, GNB1, GNB3, GNB2, IGKV2-28, IL18BP,
RPE, RP2, SERPINC1, CLN5, FLNB, SIAE, PXDN, NPEPPS, RAB7A, EFEMP1, EFEMP2, TXN, ANPEP, GGH, PGAP6, PRCP, DDAH1, DDAH2, GALNT7, KIF12, NAGLU, SELENBP1, SNX18, ICAM1, CTDSP1,
SPINT1, APOA1, DBI, PRG2, PRDX6, PRDX5, PRDX2, PRDX1, MMRN2, CSTB, CD38, UEVLD, SORD, FCGR3A, FCGR3B, ALDH1A1, ALDH1A3, RBP4, CHTF8, GPRC5B, FAT4, RHOJ, RHOG, ESD, NPR3,
HRG, IGHA2, IGHA1, TLN1, PROM2, RNASE1, RNASE2, TXNDC17, CNDP2, FLOT1, FLOT2, PLA2G15, FOLH1, COTL1, EPHB4, LYPLA1, STEAP4, SPON2, IGLC1, IGLC3, ITIH1, ITIH3, ITIH2, ITIH4, GMPPA,
TPP1, MYL6, PALS1, GSTT2, LDHC, CAND1, ASS1, SPR, SPPL2A, GRN, TMC4, UBE2NL, RAC2, RAC3, RAC1, VCP, MYO1D, MYO1C, LGALS3, LGALS1, JCHAIN, CAP1, CAPG, MPO, MPI,
ADH5, IL6ST, PPP1R7, ACAT1, ACAT2, BHMT2, B3GNT1, B3GNT8, FN1, KRT75, KRT74, KRT77, KRT76, KRT71, KRT73, KRT72, KRT79, NT5C, NT5E, GNAQ, GNAS, GNAL, SLC44A2, SLC44A4, C1R,
HBB, HBZ, ACTR3, ACTR2, IDUA, NAPB, NAPA, COL15A1, S100A9, S100A8, GNG12, LUM, SMS, SMO, RTN4R, F2, MON2, F9, CHL1, ACT, A1BG, IGHM, KLKB1, CPB2, CR1,
GPD1L, CD63, PSCA, DNASE1, G6PD, PPIAL4D, SERPINF1, SERPINF2, CUBN, MINPP1, GANAB, SPP1, MYL6B, RAB2A, RAB2B, RAB21, NQO2, ARRDC1, CCT6A, CANT1, GBA1, GAPDH, SLC3A2, H4C16, ABHD14A,
PLPP1, GPI, PPT2, SARS1, EPS8, CA4, UBE2N, HDHD2, EIF6, SUSD2, PATJ, C16orf89, SLC5A10, SDCBP, DNASE2, MITD1, GPLD1, CAT, ARSA, ARSB, HEXA, CA1, HEXB, RBMX, OGN,
FBLN1, FBLN5, SEMA5A, TGFBI, CRYL1, CORO1B, CORO1A, WASF2, WASF3, YWHAZ, PAPPA2, NAGA, FOLH1B, CCT2, CCT3, CCT4, UBE2V2, LBP, ATP1B1, FABP4, FABP5, FABP3, PGAM1, AKR1C1, IGLV3-19,
NEU1, TUBB6, TUBB1, SH3BGRL3, OLFM4, LRG1, MSN, LILRB4, CDC42, FETUB, EPHX2, APOA4, APOA2, LYVE1, NME1-NME2, IGKV2-40, HBA1, MUC5B, RAP2B, LRRC57, FAM3C, TUBB4B, IGKV1-5, NME1, NME2,
FREM2, GSTM2, GSTM3, FCGBP, ATP8A1, UMOD, AFM, AZGP1, SCARB2, NIBAN1, NIBAN2, DYNC1H1, PZP, DDT, LAMC1, PCBD1, MDH2, MDH1, KRT28, KRT26, KRT27, KRT24, KRT25, HYAL1, DPEP1,
SERPINE1, C4A, C11orf52, BKGD, KPNB1, HGD, CILP, RAB10, NAXE, GAA, CPNE8, PON1, CPNE3, CPNE2, UGP2, NECTIN2, NECTIN4, EHD4, EHD1, MUC1, CRB2, TSG101, FGL2, PGAM4, PGAM2,
FABP1, AKR1C4, EPS8L1, EPS8L2, BTD, HSP90AA4P, CAMP, TXNDC5, SPINK1, AKR1C3, H2AC17, H2AC16, H2AC13, H2AC12, H2AC15, H2AC14, H2AC8, H2AC7, H2AC11, H2AC1, H2AC6, H2AC4, RHOQ, CD14, ENPEP,
RHOF, H4C15, H4C14, FUCA1, FUCA2, SERPINA10, FIGNL1, CLU, KNG1, LMAN2, ACTG1, ACTG2, SNORA29, IDH2, IDH1, CUTA, BPGM, PI15, ROBO4, RNH1, SLC26A2, SLC26A4, PAICS, VTA1, AKR7L,
CDH1, CILP2, DOP1B, SLC5A8, IGLV3-21, TOM1L1, MPST, ALDH7A1, NAPSA, ATP6V1A, MVP, ALB, CD9, CD274, DNM1, DNM3, DNM2, CRYAB, UPK3A, LDHA, LDHB, CFL2, CFL1, FOLR1, COL4A2,
XPNPEP1, XPNPEP2, QPRT, CFHR3, H2AC18, H2AC19, SRI, PIGR, IGKV1-33, IGKV1-39, TALDO1, CRYZ, CRYM, ATP6V1B1, ATP6V1B2, IGLV2-14, ARHGDIA, HBA2, SMPDL3B, SMPDL3A, VPS4A, VPS4B, GBE1, CLTC, PCOLCE,
CPNE9, CPNE1, CPNE7, CPNE6, CPNE5, CPNE4, EEF2, MTHFD1, RAB4A, ATP6AP2, SECTM1, GGTLC2, NARS1, TOLLIP, NAMPT, GGT2P, GGT1, GGT6, PTPRS, PTPRG, PTPRD, PTPRJ, GGTLC3, APCS, LTBP2,
AMY1C, MLPH, DEFB1, RAB11A, RAB11B, LCAT, RDX, PARK7, GUSB, CLEC3B, AMBP, VIM, AGT, HPR, HMCN1, ARF3, ARF1, ARF6, ARF5, CD44, GAS6, ACTA1, COL6A3, CKB, ICOSLG,
ARHGAP1, ANXA11, LDHAL6A, HSP90AB1, TRHDE, GRB2, ITFG1, CXCL12, PEPD, ACP1, ACP2, GLA, ACP3, NAAA, VAT1, GGACT, STXBP2, ADGRG1, GDF15, MYH10, MYH11, PPP2R1A, PGD, MIF, RNPEP,
PODXL, MC1R, SLC9A3, A2M, FAH, AMY2A, AMY2B, PCBP2, PCBP3, PCBP1, SEMA3C, TOM1, MYOC, MYOF, EGF, SLC12A1, SLC12A3, STK26, STK25, STK24, PSME2, GRHPR, TAGLN2, GSS, GSR,
GSN, PABPC1, PABPC3, PGLYRP2, PGLYRP1, SAA4, SAA2, SAA1, ST3GAL6, C9, C3, C2, C7, C6, C5, CP, PGA3, PGA4, NUCB1, ARPC3, ARPC2, LAP3, HID1, DDTL, PABPC1L2B,
PABPC1L2A, FRK, PACSIN3, H2AC21, H2AC20, FASLG, ACE2, LTF, PROM1, CNTN1, IQGAP1, ZG16B, CST3, GSTT1, MVB12A, KL, ALDH9A1, DYSF, RPS27A, LAMA3, LAMA4, LAMA5, ABHD14B, BST1, SERPING1,
SERPINA1, SERPINA7, TSPAN1, TSPAN6, TSPAN8, THBS4, THBS1, HSP90AA1, RAB3D, RAB3B, PDCD6IP, HSPA6, HSPA4, HSPA8, LIFR, GC, TTR, GCA, PROZ, NUTF2, SDCBP2, VASN, MASP2, VDAC1, NEDD4,
TMPRSS2, ANO6, MELTF, SLC2A5, CEACAM1, CEACAM5, CEACAM8, KRT84, DPP4, DPP7, GOT2, GOT1, AMY1A, AMY1B, CNP, RHCG, ACTA2, HRNR, MGAM, TPT1, MYH9, CC2D1A, CAPN7, CAPN5, CAPN1,
TKFC, MAN1C1, GM2A, GPX3, BGN, MYO5C, MYO5A, PLG, ALDOA, ALDOC, ALDOB, CD2AP, IGKV3-20, ATRN, FBL, ITGA1, ITGA3, UFSP1, INKA1, ITGAL, ABAT, ZNF114, B3GAT3, CALM2, CALM3,
CALM1, UPK1A, UPK1B, PTPN13, MYDGF, CHMP3, ENTPD6, LRRC26, MPDU1, GCNT3, ATP5F1C, NPC1, RAB3GAP1, SLC36A2, BTG2, PSMB9, PSMB8, PSMB7, PSMB6, PSMB5, PSMB4, PSMB3, PSMB1, VPS13D, VPS13C,
BEX5, COL14A1, SELENOF, TP53I3, RAB33B, CHMP4A, CHMP4C, COBLL1, PPP3CC, RPL12, MTCH2, TIAL1, MTARC2, ANKFY1, GHITM, FKBP1A, ANKRD19P, EPB41L2, PCNA, ADAM10, HAGH, RPL13AP3, CDC37, MPHOSPH8, MGP,
ABI1, KRT34, ADCY1, SLC22A2, ACACA, MRGPRF, BPNT1, CLMP, MTM1, SERPINB3, SERPINB5, SERPINB4, ASXL1, HDDC2, HLA-B, HLA-A, EEF1AKMT1, RAB6A, NAPEPLD, NAT8, C19orf18, COX5A, COX5B, TMEM256, TMEM254,
SLC35F6, TRMT112, TSPAN15, PDXK, PDXP, SLK, RAPGEF3, POC1B, SNRPD3, SNRPD2, PLOD3, NKX6-1, KCTD12, TUBA1C, TUBA1B, TUBA1A, CHMP6, GPC1, GPC3, GPC4, ALDH3A2, PSMD14, PSMD11, PSMD13, PSMD12,
MYLK4, EEF1A1, MNDA, CALR, SPRR3, PFN2, PPA2, PPA1, SPAST, PAH, DCD, THRB, RILPL2, LYPD2, CD27, FAT2, FAT1, PSG4, LSM6, GAMT, PLCD1, H1-4, H1-5, CKMT1A, CKMT1B,
BLOC1S1, SLC38A1, AP1S1, FBN1, HNRNPA1, IGLL1, FUT2, SCRIB, CTSE, CTSF, CTSV, GLUL, TMEM33, ACOT11, ACOT13, MYO15A, NACA, PDGFC, VAV3, FERMT3, SYNGR2, CRKL, UBAC1, FXR2, CHCHD3,
RPL7A, HNMT, VWF, SPHKAP, KIFC3, HS6ST2, PLPBP, FCRL4, PDCD1LG2, CHST14, RFNG, SCNN1B, SCNN1A, RUSC2, NAA50, TPPP3, PI3, AMN, ARL1, ARL3, ARL2, ARL6, RRM1, TXNL1, IGKV3-15,
BBOX1, SLC4A4, SLC4A1, DCTN2, MXRA5, IGSF8, MOB1A, MOB1B, ITGB3, ITGB2, ITGB4, ITGB7, ITGB6, ITGB8, RAN, FGR, EXT2, MAOB, MESP2, HNRNPL, ABCB6, CD58, ANTXR1, MAP4, PTPN23,
EPHA10, MSRA, PDHB, TEKTL1, AARS1, FSHB, SIRPA, GLTP, GATD1, MUC7, RELT, COPS8, COPS6, COPS4, IGF2, DYNLL1, CARHSP1, DNASE1L1, SFRP1, EPCAM, COL6A2, KLK12, KLK13, KLK14, PLLP,
LRRK2, PLA1A, SNCG, TWSG1, CALB1, TUT4, PTGR1, PTGR2, DST, DSP, DOCK2, LIN7A, LIN7C, RPL37A, PCDH15, PVR, SH3GLB1, MYADM, TEKT3, SNED1, KRT6B, IL18, EFHD1, AEBP1, MS4A1,
VWA2, NIT2, NIT1, MAPK3, MAPK1, ANP32B, MUC19, MUC16, MUC13, ZNF420, CCDC180, NEDD8, DAB2, RAB5A, RAB29, PNPO, RPS26, RPS25, RPS20, RPS28, RPS29, CHMP1A, MIEN1, ENTPD5, ENTPD1,
KIF3B, KIF3A, SUCNR1, FAM209A, CNTLN, CCDC25, UBE2G1, WDR1, ATP6V1E1, CYS1, ALDH3B1, PARD3, MRAS, RFC1, ACADSB, PFKP, PFKM, PFKL, SSR4, APOC2, APOC1, DOCK10, ARPC5L, NIPBL, CKAP4,
BCL2L2, ITSN2, NEGR1, TREH, NPHS1, ARG1, TMED7, TMED4, TMED9, HNRNPC, HNRNPD, SLC6A13, CD53, CD5L, GART, GARS1, ATAD2, SCN11A, FAM20A, FAM20C, EEA1, CHID1, AHCTF1, SH3BGRL, SERINC5,
SERINC1, SERINC2, ST6GAL1, FBP2, LAIR1, SCRN2, TMEM205, SLC6A14, ELAPOR1, TAC3, HPD, RPL4, RPL5, RPL3, ITM2C, RPL7, APAF1, BPIFB1, VPS29, RARS1, PTGES3, F11, LCN1, BPI, DNAJC14,
DNAJC13, DNAJC11, EDF1, KIAA0319L, DUOX2, ECH1, RAB22A, HOGA1, SMIM24, OR11L1, RHOT2, NOX3, CNKSR2, TBC1D15, CACTIN, HSPA13, NR2C2AP, ICAM3, CXCR4, CLRN3, VNN1, CEP250, PRSS1, PRSS3, KNL1,
AQP7, AQP5, RACK1, DARS1, GLRX3, S100A10, S100A13, S100A14, S100A16, TCTN3, SERPINB13, SERPINB12, UBL3, STK10, STK11, KCNMA1, HEATR5B, SIT1, PLCG2, PSMD8, PSMD7, PSMD6, PSMD1, PSMD3, PSMD2,
NACA3P, SPATA31H1, CST4, CST5, PLA2R1, CSTA, CRNN, TOMM40, TM7SF3, EXTL2, MAN1A2, HDAC11, PIK3IP1, UBE2L3, SLC13A2, SLC13A3, BTN2A2, BTN2A1, PLAT, PMM2, XPC, PHLDA3, MGRN1, DPT, SYPL1,
APP, IGFBP3, CLIC6, CLIC4, CLIC5, CLIC3, VIL1, OCRL, OLR1, ARHGAP23, GALK1, AKR1B10, PKD2, PKD1, CCL28, H3-3B, H3-3A, CUX2, RAP1B, RAP1A, TFG, RND3, ATP6V0A4, GAL3ST4, SPG11,
MARCKS, TMEM109, KRT5, MOGS, INSR, SPTBN5, SPTBN1, CRABP2, RREB1, DUSP23, DUSP26, APOM, MAGEF1, ECE1, PITPNA, PITPNB, JMJD8, APPL1, APPL2, SVIP, ZNHIT6, ESAM, ERMN, ATP5PD, ATP5PO,
CLPS, CPD, CPZ, KRT17, KRT16, KRT15, KRT14, KRT12, KRT19, KRT18, PKLR, TM9SF2, ACAA2, CMTM6, NDUFA13, GNG5, GNG2, FUZ, LY75, CTNS, KPNA4, KPNA3, B4GALT3, B4GALT5, FCN2,
MTCL2, PSMA3, PDCD5, PDCD2, PRNP, TMEM59, MGST3, GMDS, LSR, MCF2, PIP4K2C, CZIB, DMBT1, CALML3, CALML5, PDGFRB, AGRP, ACSM1, TRIM23, KMO, MYL12B, MYL12A, ECM1, ABHD6, TWF2,
MAPK14, FZD4, ASH1L, RPS18P12, PPCS, TBC1D21, SLC27A2, AK2, AK1, TBCA, ITLN1, SKP1, H3C2, H3C3, H3C1, H3C7, H3C8, H3C4

Set: extracellular organelle
Organized structure of distinctive morphology and function, occurring outside the cell. Includes, for example, extracellular membrane vesicles (EMVs) and the cellulosomes of anaerobic bacteria and fungi. (Gene Ontology, GO_0043230)
